Organism: Saccharomyces cerevisiae
Source: YeastEnrichr library GO Cellular Component 2018
Set type: genes annotated to a Gene Ontology cellular component

Genes (103):
- ARX1 (putative hydrolase)
- CDC48 (AAA family ATPase CDC48)
- CIC1 (Cic1p)
- JJJ1 (Jjj1p)
- LSG1 (ribosome biogenesis GTPase LSG1)
- MRPL11 (mitochondrial 54S ribosomal protein uL10m MRPL11)
- MRPL38 (mitochondrial 54S ribosomal protein uL14m MRPL38)
- MRPL7 (mitochondrial 54S ribosomal protein uL5m MRPL7)
- MRPL8 (mitochondrial 54S ribosomal protein bL17m MRPL8)
- NHP2 (snoRNA-binding protein NHP2)
- NMD3 (ribosome-binding protein NMD3)
- PLM2 (Plm2p)
- PUF6 (Puf6p)
- REH1 (Reh1p)
- REI1 (Rei1p)
- RLP24 (ATPase-activating ribosome biosynthesis protein)
- RLP7 (Rlp7p)
- RPL10 (60S ribosomal protein uL16 RPL10)
- RPL11A (60S ribosomal protein uL5 RPL11A)
- RPL11B (60S ribosomal protein uL5 RPL11B)
- RPL12A (60S ribosomal protein uL11 RPL12A)
- RPL12B (60S ribosomal protein uL11 RPL12B)
- RPL13A (60S ribosomal protein eL13 RPL13A)
- RPL13B (60S ribosomal protein eL13 RPL13B)
- RPL14A (60S ribosomal protein eL14 RPL14A)
- RPL14B (60S ribosomal protein eL14 RPL14B)
- RPL15A (60S ribosomal protein eL15 RPL15A)
- RPL15B (60S ribosomal protein eL15 RPL15B)
- RPL16A (60S ribosomal protein uL13 RPL16A)
- RPL16B (60S ribosomal protein uL13 RPL16B)
- RPL17A (60S ribosomal protein uL22 RPL17A)
- RPL17B (60S ribosomal protein uL22 RPL17B)
- RPL18A (60S ribosomal protein eL18 RPL18A)
- RPL18B (60S ribosomal protein eL18 RPL18B)
- RPL19A (60S ribosomal protein eL19 RPL19A)
- RPL19B (60S ribosomal protein eL19 RPL19B)
- RPL1A (60S ribosomal protein uL1 RPL1A)
- RPL1B (60S ribosomal protein uL1 RPL1B)
- RPL20A (60S ribosomal protein eL20 RPL20A)
- RPL20B (60S ribosomal protein eL20 RPL20B)
- RPL21A (60S ribosomal protein eL21 RPL21A)
- RPL21B (60S ribosomal protein eL21 RPL21B)
- RPL22A (60S ribosomal protein eL22 RPL22A)
- RPL22B (60S ribosomal protein eL22 RPL22B)
- RPL23A (60S ribosomal protein uL14 RPL23A)
- RPL23B (60S ribosomal protein uL14 RPL23B)
- RPL24A (60S ribosomal protein eL24 RPL24A)
- RPL24B (60S ribosomal protein eL24 RPL24B)
- RPL25 (60S ribosomal protein uL23 RPL25)
- RPL26A (60S ribosomal protein uL24 RPL26A)
- RPL26B (60S ribosomal protein uL24 RPL26B)
- RPL27A (60S ribosomal protein eL27 RPL27A)
- RPL27B (60S ribosomal protein eL27 RPL27B)
- RPL28 (60S ribosomal protein uL15 RPL28)
- RPL29 (60S ribosomal protein eL29 RPL29)
- RPL2A (60S ribosomal protein uL2 RPL2A)
- RPL2B (60S ribosomal protein uL2 RPL2B)
- RPL3 (60S ribosomal protein uL3 RPL3)
- RPL30 (60S ribosomal protein eL30 RPL30)
- RPL31A (60S ribosomal protein eL31 RPL31A)
- RPL31B (60S ribosomal protein eL31 RPL31B)
- RPL32 (60S ribosomal protein eL32 RPL32)
- RPL33A (60S ribosomal protein eL33 RPL33A)
- RPL33B (60S ribosomal protein eL33 RPL33B)
- RPL34A (60S ribosomal protein eL34 RPL34A)
- RPL34B (60S ribosomal protein eL34 RPL34B)
- RPL35A (60S ribosomal protein uL29 RPL35A)
- RPL35B (60S ribosomal protein uL29 RPL35B)
- RPL36A (60S ribosomal protein eL36 RPL36A)
- RPL36B (60S ribosomal protein eL36 RPL36B)
- RPL37A (60S ribosomal protein eL37 RPL37A)
- RPL37B (60S ribosomal protein eL37 RPL37B)
- RPL38 (60S ribosomal protein eL38 RPL38)
- RPL39 (60S ribosomal protein eL39 RPL39)
- RPL40A (ubiquitin-60S ribosomal protein eL40 RPL40A fusion protein)
- RPL40B (ubiquitin-60S ribosomal protein eL40 RPL40B fusion protein)
- RPL41A (60S ribosomal protein eL41 RPL41A)
- RPL41B (60S ribosomal protein eL41 RPL41B)
- RPL42A (60S ribosomal protein eL42 RPL42A)
- RPL42B (60S ribosomal protein eL42 RPL42B)
- RPL43A (60S ribosomal protein eL43 RPL43A)
- RPL43B (60S ribosomal protein eL43 RPL43B)
- RPL4A (60S ribosomal protein uL4 RPL4A)
- RPL4B (60S ribosomal protein uL4 RPL4B)
- RPL5 (60S ribosomal protein uL18 RPL5)
- RPL6A (60S ribosomal protein eL6 RPL6A)
- RPL6B (60S ribosomal protein eL6 RPL6B)
- RPL7A (60S ribosomal protein uL30 RPL7A)
- RPL7B (60S ribosomal protein uL30 RPL7B)
- RPL8A (60S ribosomal protein eL8 RPL8A)
- RPL8B (60S ribosomal protein eL8 RPL8B)
- RPL9A (60S ribosomal protein uL6 RPL9A)
- RPL9B (60S ribosomal protein uL6 RPL9B)
- RPP0 (60S ribosomal protein uL10 RPP0)
- RPP1A (ribosomal protein P1 RPP1A)
- RPP1B (ribosomal protein P1 RPP1B)
- RPP2A (ribosomal protein P2 RPP2A)
- RPP2B (ribosomal protein P2 RPP2B)
- RQC1 (Rqc1p)
- RRP14 (ribosome biosynthesis protein RRP14)
- SNU13 (RNA binding protein SNU13)
- TOS4 (Tos4p)
- UTP30 (Utp30p)

Gene set: large ribosomal subunit (GO:0015934)
